# GOBP_GOLGI_TO_LYSOSOME_TRANSPORT

Organism: Mus musculus
Source: MSigDB 2026.2.Mm, GO biological process

Golgi to lysosome transport

Members (13):
Ankfy1, Ehd3, Lamp1, Cln3, Ap1g1, Ap4m1, M6pr, Ccdc91, Sort1, Rbsn, Gak, Igf2r, Laptm5

Exact source: GO:0090160
